# AT5G05550 binding targets (part 2 of 2)

Organism: Arabidopsis thaliana
Source: Plant Cistrome DAP-seq (O'Malley et al. 2016)
Assay: DAP-seq on native, methylated leaf genomic DNA
Peaks: 10510
Target rule: peak summit from 1,000 bp upstream to 200 bp downstream of the gene start

Genes with a peak near their start, continued:
NPQ4, ACP4, AT5G38720, AT1G59675, AT4G02405, AT3G19870, APD1, AT5G05800, AT2G46150, UMAMIT6, BT1, YUC8, AT1G36320, AT5G62560, SCL33, AT5G08315, AT1G49475, AT5G64730, AT2G42130, AT2G32820, DCAF1, AT3G15180, CSLD4, AT3G15780, AT3G22490,
AT4G13360, GTG1, AT1G20970, AT4G39200, nMAT1, PHT1;9, BEH2, AT1G01920, AT1G75210, SYNC1, AT5G46850, AT1G17147, AT2G44410, UBQ1, CFM2, AT4G16748, AT1G08750, AT5G67220, AT1G77093, VP2, AT5G66810, CCT1, AT1G59833, AT3G26670, WNK8,
AT4G24480, AT5G15870, AT5G65650, AT4G16810, AT1G18210, AT4G37432, SPL12, BSK1, AT4G01270, AT4G01240, TUB1, AT4G00651, AT4G00530, AT4G39986, AT1G64010, AT5G45275, EXPA13, MOS2, AT5G67090, NTMC2T2.1, AT4G13170, AT1G20480, AT2G13660, AT4G08960, AT4G39610,
TMM, AT1G55625, IQD27, TOC75-III, ORP1B, AT2G15630, TRO, AT2G37470, PLL2, OEP6, AT5G37667, AT3G21540, UBC32, SK3, AT3G45050, AT1G23170, ZFHD1, HCC1, AT4G00560, APEM9, AT5G50410, AT1G70640, EULS3, AT3G11640, AT5G63135,
RS2Z32, AT4G39570, CHLI1, APO4, AT1G20580, AT2G28730, AT4G31250, AT3G04850, AT3G05470, AT1G77122, PIP5K5, HCF107, AT2G48060, AT5G67411, ACT8, BLH8, AT2G17705, AT5G45910, CLPP5, AT5G64180, OCT4, AT5G02740, AT3G29330, AT1G73820, AT1G47670,
AT1G19140, AT2G20950, AT5G41992, AT5G15820, AT1G79030, NAC064, AT1G17670, AT4G14730, AT5G59210, CUL4, FER2, AT4G19970, AT2G05752, AT4G36050, MSD1, AT1G11100, CENP-C, CAD1, AT3G18310, WEE1, AT1G76450, AT2G36300, LARP6c, AT1G58220, AT5G67010,
AT3G23255, ENO1, AT5G08110, ENODL19, AT5G05450, AGL30, AT1G09010, AT1G08890, AT4G39345, AT3G01360, ARR3, STR16, AT5G17070, AT1G16630, BSK10, AT2G46120, AT5G18780, SP1L4, AT3G61180, GER1, AT3G48810, AT2G18193, BGAL17, AT4G19900, RNS2,
KDTA, AT1G69070, CDC2, AT4G17260, AT1G08870, AT5G04000, POLD3, AT4G18810, GLIP6, ZIP3, ICU2, AT2G23940, AT2G05812, AT5G65540, UKL4, P5CS1, AT1G52343, CPSF73-II, GCP4, AT1G01448, AT2G47310, PARC6, AT3G18560, AT5G21050, PEX13,
NUA, AT4G11120, AT2G42230, AT3G44370, AT5G23890, CRR3, SSL2, RID2, AT5G11280, PNC1, ACHT1, AT1G71350, AT1G20380, AT5G04670, AT2G24410, ATSLY1, AT5G35180, AT1G15825, AT3G21000, AT5G39370, TAF12, EMB1075, APS4, AT5G10070, CLC-D,
FAD3, NHX6, AT5G54870, AT3G54510, AT4G08351, AT2G22820, PI-4KBETA1, AT3G46630, NAC103, AT1G18540, AT1G11125, AT2G38695, AT3G14430, BAS, AT3G12390, AT5G06180, AT5G53330, AT5G54000, ABCB2, HDR, EGY2, ARR15, AT3G03350, EMB1789, CPK30,
AT5G55505, PDS1, AT4G24175, IQD23, AT5G41860, AT3G48298, CYP71B28, AT4G14270, AT3G19630, AT1G09740, AT4G19610, AT3G19500, AT1G06002, AT5G66720, AT4G31510, AT3G15604, AT1G56040, RBX1, AT2G20480, AT3G09430, AT1G10586, PAP2, AT3G46450, MCM2, EXPB3,
AT2G37478, AT2G45610, AT1G64590, AT1G27000, QQT1, AT5G18210, ATRER1A, AT3G51180, NUDT7, SYNC3, AT1G28540, AT4G25719, AT5G65615, AT2G18400, AT1G13370, AT59, AT2G47720, AT2G37240, AT4G15820, AT1G32520, AT5G17750, RUS2, sks5, HTR11, AT1G79640,
DIC3, AT3G28330, AT1G14225, AT1G26940, AT3G60340, AT3G47830, AT3G15290, CINV1, AT1G23030, FUS9, AT1G13910, AT3G52030, AT5G54300, AT2G21700, WPP1, SERPIN1, AT2G41610, AT1G18830, AT1G01940, AT5G46080, AT4G15010, AT5G42420, AT2G20060, AT2G46490, IMD2,
AT1G68730, AT2G41670, CNX5, AT4G05270, SKIP6, AT5G02060, AT1G65720, AT1G78730, B73, AT3G07460, AT2G36632, GSA2, MKK5, AT1G05870, MYC2, AT2G39620, EXPA9, AT1G55265, AT5G56745, AT5G60700, AT1G55365, AT1G04140, AT5G59740, AT1G31960, AT3G07620,
AT2G39270, BIL4, AT2G25830, AT1G69050, ERD1, PEP7, SC35, SPHK1, AT1G48550, AT2G44420, AT4G11300, CAM3, AT3G21690, AT1G10330, AT1G18440, JAZ3, AT3G48120, AT1G02740, AT4G02940, AT2G41835, AT1G64120, TCP11, NRS/ER, MES5, AT5G39770,
ATPC2, AT5G12190, AT1G10585, CYCP3;2, AT3G56200, AT5G16990, ML4, AT1G64583, AT2G01480, MAP2A, AT3G60260, AT3G05250, LHCB4.2, AT4G40040, AT1G21738, AT3G11530, AT4G08540, PLL1, ATERDJ3A, MGP3, AT1G30800, AT5G01170, AT2G20515, TFIIIA, MEE26,
AT1G57540, CMT2, AUF1, AT4G02090, TERT, ROPGEF3, ENOC, ZFP5, AUL1, BPM4, RLK, AT5G51080, AT1G62680, RAB1C, EMB93, AT3G51990, AT2G27090, AT4G14315, CYP71B21, AT3G25430, DEAR3, ENODL14, AT5G14370, RECQI1, AT1G20100,
AT5G45740, MEE40, AT4G17483, AT3G09035, ERD5, AT2G45260, TPR8, IMPL1, AT1G78780, ABI5, AFP2, VPS15, AT4G27654, AT1G76110, PTAC6, AT3G02810, AT3G26470, AT4G28000, AT5G11010, PERK14, AT1G78280, AT1G71370, XRCC3, AT3G54360, MCT1,
GSO2, AT1G63810, AT1G74370, AT1G61670, AT2G03380, AT3G47890, AT1G31990, AT1G71520, AT3G22970, AT2G04235, AT2G48030, AT2G44040, AT1G21340, AT2G23985, PTR1, AT5G54520, TRXF1, DEG9, HSD6, AT1G78915, RECQ4B, DBP1, AT5G55570, AT2G40130, DGAT3,
CKS, AT1G12805, AT5G63550, WRKY69, SEC15B, AT1G18700, AT2G35945, AT1G11560, AT1G67035, AT1G09260, SEN2, EIF4E, ROL5, AT2G45290, CLPX, PTL, AT2G45910, AT4G37440, AT3G50880, AT1G64190, AT5G16280, AT2G38690, AT4G15240, AT2G04940, AT1G79290,
BPS2, AT1G56045, AT1G25480, PUX4, AT5G63500, FAP3, AT1G68710, AT1G13810, AT2G25800, AT1G60010, AT4G25290, AT3G52860, MAPKKK18, AT1G62790, AT5G41850, AT1G01810, AT1G01210, AT5G66564, AT2G47960, AT5G10920, AT5G19750, TCH2, RABA2b, AT1G08592, AT5G36240,
ADS2, SS4, AT4G21780, HB-1, AT2G47710, AT4G22750, MAKR1, AT1G72500, RFC3, PHT3;3, AT5G47690, AT5G20200, GulLO1, AT3G54625, HDG12, AT3G21330, FEI1, PAP9, AT5G66960, AT4G28170, AT3G06962, TET4, AT2G41905, AT1G34160, GT18,
CSLD3, DRP3B, AT1G76720, DEG6, TAF4B, AT2G19350, OMR1, AT5G65820, AT4G15890, AT3G27550, AT1G78400, UMAMIT3, AT1G14780, AT5G60170, CLC-E, AT4G29890, Hop2, HA5, AT5G13250, AT3G53430, AT2G01422, AT3G12502, AT3G55520, CIPK9, GPCR,
AT3G45210, BET10, AT5G24170, ASIL2, RCAR3, AtS40-3, AT3G06780, MAPKKK17, AT3G14910, AT4G25330, AT3G16200, PHOS32, LRL1, AT5G59140, AT5G52530, AT4G08310, AT5G64790, AT2G02970, AT4G16155, AT1G15170, AT1G73602, GRF12, AT5G42000, AT3G49890, AT2G12461,
CYP71B38, AT1G02750, ROT3, AT3G56570, AT1G33415, AT3G29010, GPP1, AT5G64830, AT3G07920, CPD, OVA9, AT1G15830, AT5G13500, AT5G50030, PMM, LETM1, HAF01, AT2G17170, IMD3, AT1G17510, ESP1, AT2G41945, AT4G14720, CDC48B, CAX7,
PGP1, AT5G49555, AT4G19130, AT2G16460, PDE312, AT5G39350, AT5G60590, MAP1B, PYL3, AT2G42485, TGA4, AT4G02555, LTI65, WDR5b, ASHH4, HDT4, AT3G49668, AT2G26030, CHR1, GIS, SHH2, AT4G09340, AT1G12150, AT3G15250, VPS35C,
AT1G72950, AT2G28440, SFR6, SUVR4, AT2G21090, HIR2, AT3G07440, AT5G02570, AT3G61800, ICK5, TTL3, AT1G67365, HVA22K, AT4G36190, AT2G43550, GGPS4, AT1G61850, AT2G15695, AT4G08868, AT1G20370, AT5G24980, AT1G18415, ARF2, XTH16, AT1G71180,
VRN2, AT1G08110, AT4G01880, AT1G11175, CA2, E1 ALPHA, AT3G62530, AT5G07570, AT1G35516, AT1G77770, AT1G51055, PEP, ORP1A, AT4G35380, AT5G67540, AT1G14450, AT3G27809, AT5G05240, PDE149, AT5G56610, AT1G09580, AT3G09800, AT2G44660, AT5G11000, AT1G16445,
RABA5E, AT3G25660, PAP20, AT3G49730, NAP12, NP1, AT3G60910, AT4G25386, AT3G52155, AT2G31390, RPA70C, AT1G28060, AT4G18422, AT3G44950, AT1G70250, LFR, AT1G72270, AT5G44950, AT3G27340, RR14, WRKY8, RAD51C, AT4G33870, PSAH2, ITPK4,
AT1G02960, AT4G24860, 4CL3, SAF1, AT4G17940, AT5G37930, AT1G76740, LCBK1, AT2G48000, AT5G40270, AT4G24630, MAK10, GEK1, CYSA, arpc2b, AT3G04780, AT4G38940, AN, AT5G08460, AT5G24318, AT5G18150, FBH3, AT5G47860, AT3G48490, AT1G51645,
AT3G45880, AT4G26980, AT1G03100, AT4G18860, AT2G17975, SPL7, AT1G33290, ACX6, AT1G29710, AT4G01870, AT3G15534, AT4G32510, PELPK2, AT5G66740, AT3G59080, AT1G05210, PPCK1, AT3G49820, MBAC1, ETFBETA, AT2G17350, ADT2, PSP, AT4G10940, AT3G27240,
AT2G16270, AT1G09390, AT3G50860, CLT2, CKX3, AT3G07750, AT1G16810, AT5G22450, AT5G17840, KCS7, AT3G18362, TIC55-II, MYB25, AT5G50860, AT3G60972, AT3G53830, LOI1, PTAC3, UBC1, AT5G22840, AT2G30000, FAC19, AT2G32220, AT3G19900, AT5G02910,
AT5G17350, AT1G64430, MIR774a, ASY3, AT5G13920, AT3G49725, G2484-1, AT5G13030, AT5G65840, AT1G74620, AT2G05120, AT3G10770, PHS1, AT5G20890, AT5G57270, AT5G56990, RHL41, OTP43, HTA12, AT1G65990, AT5G03660, AT4G38040, AT2G46308, AT3G52730, AT5G64160,
AT2G14878, AT5G25475, AT5G19570, AT1G41875, LINC2, AT1G11110, AT3G57010, AT3G44430, AT3G17920, AT4G29548, PP2AA3, AT4G01200, AT1G65950, AT5G66052, AT4G18530, AT3G11110, AT5G25080, PYRB, AT2G27340, COV1, AT2G45360, AT5G24990, BI1, CYP81G1, AT1G73710,
AT1G78310, BAM7, INO80, AT4G16230, AT1G59960, AT2G16990, AT3G55390, BIOF, TRXF2, AT3G13335, OFP11, AT3G53470, AT3G27110, AT1G11880, AT1G25375, AT5G21125, AT1G10580, AT5G20670, AT5G66240, ATU2AF35A, NOP10, AT5G65207, AT1G26270, AT3G62285, AT5G41940,
AT2G38480, CAK1AT, LPA1, AT2G25350, VHA-A1, MYB3R-5, AT1G15230, AT5G41670, AMR1, SFC, SNOR37-2, AT1G31450, AT2G01740, AT1G76960, WTF9, PUB9, AT5G67490, NF-YB13, AT5G11310, IRE, AT2G21130, AT3G07565, AT1G20530, AT2G18876, AT5G45920,
AT4G37090, AT2G47370, AT5G09570, AT2G27330, AT4G34412, WRKY19, SCL8, AT4G01023, EPC1, AT1G10865, Pol{lambda}, AT1G04300, AT1G80555, AT1G20110, AT3G28430, ELF6, AT3G09550, AT3G10780, VDAC4, AT3G53580, AT5G42635, LBA1, AT2G44340, PAB8, ACS12,
SD3, AT5G47570, STIPL1, HSFB2A, AT3G54100, AIR9, CSP3, AT3G50420, AT2G21235, MEF9, AT3G15111, PPOX, AT4G10550, AT1G64618, AT2G23348, AT3G09032, RUS1, mtLPD1, TGA1, AT5G40190, AT3G02100, AT5G12410, AT3G57170, AT4G32920, MEE49,
AT1G03260, POP4, AT4G21300, AT5G47660, AT3G61770, AT2G24945, THO5, AT1G69210, AT1G47900, scpl35, AT1G04778, UDG4, AT1G70770, PEX7, AT4G25410, AT5G28740, AT1G11540, AT2G46200, AT3G62810, AXR3, AT5G45660, AT3G24518, AT3G01860, GDC1, AT4G16500,
AT5G35753, AT3G41762, AT2G23370, SNRK2.4, AT1G10720, AT1G53645, TBL32, AT5G51010, AT5G16410, TEM1, ATK4, AT5G37050, HAC5, AT3G14395, AT1G02405, AT4G16444, AT5G38520, AT1G30260, AT2G13550, AT2G35859, RALFL24, AT2G39280, AT1G54850, PLL5, EMB1241,
DHAR3, RMA3, ERO2, AT1G25520, PSAD-1, AT3G05300, AT4G38820, AT5G66770, AT4G36580, AT5G45360, AT5G01460, AT4G18230, PGSIP5, AT5G57460, AT5G08450, AT4G17540, AT1G68080, AT2G13960, AT3G11825, MORF9, FUT8, AT3G53440, 3BETAHSD/D2, AT1G75890, AAE1,
AT4G17080, AT2G28480, AT5G67290, RECQL2, OTC, AT4G31430, AT1G48580, FtsHi1, RIN1, AT2G01023, AT1G16870, AT5G38710, AT2G24350, AT5G04710, DAA1, AT1G48980, CKA3, AT5G24640, AT2G31670, AT5G12980, AT1G70518, AT4G02030, AT3G14750, MYC4, AT1G15140,
AT5G16420, AT4G19010, FAB1D, AT5G27710, LAC16, AT1G32290, OS9, AT5G66562, AT5G65850, RPA32B, UMAMIT9, AT5G42825, AT5G44260, AT5G14440, AT5G19030, AT2G47380, AT1G64050, rps15ae, AT3G03230, EMB2453, AT5G41680, CYP71B37, AT2G17055, AT1G75620, CESA10,
OMT1, AT3G62080, AT1G23700, AT3G12290, WRKY28, AT3G43740, DL1, AT5G67020, NAM, FRA1, UGT71C5, MSS1, AT3G14760, VTC2, AT3G49230, AT2G01680, AT4G18400, AT2G01021, RPS10, AT1G15150, CYP89A9, AT4G00980, TMKL1, AT1G06020, AT5G41190,
POLD4, SFR2, WHY3, NDT2, AT4G26055, AT2G37120, AT1G21920, AT5G41612, AT4G12710, AT2G33250, AT2G21290, AT5G10340, AT5G05480, AT1G02370, RAD23B, AT5G07960, AT1G77730, AT1G03050, PLSP1, AT3G49140, AT1G29030, AT3G27700, EMB2766, AT4G31830, AT2G39580,
AT3G09470, AT1G08900, AT1G34010, AT3G24580, AT3G15357, AT1G27520, ATZW10, AT5G59460, TPR6, AT2G01020, AT4G34310, AT4G39150, DDF1, AT5G19640, AT1G12423, AT1G71730, AT5G10910, ATGSTF13, GCP1, DIT2.1, AT1G16250, AT3G21290, ENODL15, VAP27-2, LOX6,
AT5G38820, AT4G01865, GATL2, PREP2, AT1G03270, CRF5, AGP9, GSTT2, GAF1, EXO70C1, AT3G56540, AT2G27590, MSH7, AT2G23118, AT5G61220, AT5G51195, AT3G59480, AT2G45860, SR34b, MAT3, AT3G61810, AT5G11840, HIT1, AT4G39952, AT2G02061,
RGF6, TTN5, AT5G07420, AT5G27750, AT2G27740, AT1G67390, SIGF, AT5G11580, AT3G09410, AT2G03390, EXO70D3, AT3G07180, AT2G22900, AT3G61540, AT5G61940, AT4G30680, MEF19, AT3G52360, AT3G04890, SIP1, AGP23, AT4G14620, AT3G61340, AT5G55132, AT2G41178,
AT1G12000, AT1G66820, CIPK22, AT1G21630, SCPL12, ABCI17, AT5G08400, AT2G37160, AT5G11770, AT1G28700, NTMC2T5.1, AT4G15475, BIP1, TT8, UGT71B5, AT5G60150, OEP16-1, AT5G06120, MSL6, AT2G41760, AT4G16770, AT3G52790, AT1G22630, AT4G09520, AT4G00520,
FTRA2, PGM, AT1G30290, AT4G14490, BGAL9, AT3G09925, AT5G18390, AT1G13670, AT4G01400, OCP3, AT3G12345, AGO1, PKS2, HAG2, AT5G45700, AT1G09195, MMH-1, AT4G23930, TUB7, UTR1, AT2G03110, AT1G31870, AT2G02730, AT1G61690, CSD3,
TUA2, AT1G23890, AT3G01430, AT4G29520, AT5G39600, ATE2, AT3G45420, ETP1, ABCG8, SDN2, LINC3, MPK1, CPB, AT1G56290, ATDAD1, AT1G78010, p24delta5, AT3G44690, ATGRIP, AT4G07825, TLP6, sks14, AT5G53310, AT1G54050, AT3G44798,
AT1G56310, ROC3, AT4G11870, SLP1, NUDT2, SWI3C, AT3G57590, NMNAT, AT2G46100, AT5G01910, AT3G14330, AT4G36420, AT4G00500, AT4G39930, AT1G63250, AT3G58860, SDG16, AT1G50510, AT3G45770, ATMAP4K ALPHA1, AT1G23790, TIF3H1, RECA1, AT1G11200, AT5G20580,
AT5G06110, GDH2, AT5G37485, AT4G30910, AT2G28920, AT1G21065, AT1G79300, GPX8, AT3G13686, AT3G44800, HVA22H, AT2G42700, AT2G30350, NDL1, REV3, MAP65-5, AT1G12800, AT2G12170, AT5G10740, AT5G65360, TEL2, AT5G23700, AT5G59732, AT1G23040, AT3G55810,
ILR3, AT3G29170, AT3G58630, AT2G22530, MEF8, AT3G51130, AT3G27416, AT3G27325, AT2G31981, AT5G05200, AT3G46750, LHCB6, RIE1, ARP6, AT2G22100, AT2G18190, AT1G17410, GFA2, AT3G48710, AT2G32415, GATA7, AT3G03080, AT5G15581, AT5G40970, AT2G40760,
AT5G53270, IPT2, SAR3, AT1G31410, MTR4, AT3G55290, ATG18G, AT1G22570, AT1G11765, AGD6, HWI1, ROPGEF4, ANK6, AT5G65687, PCK1, AT5G19510, AT2G29040, AT5G56365, AT5G45630, AT2G33855, RABE1e, AT1G71970, SIR, AT1G54010, AT3G13670,
AT4G39550, FDM1, AT2G14860, AT3G48550, AT1G73090, AT2G45710, AT5G59970, AT3G13845, MLH1, AT4G05150, VPS35B, AT5G58490, AT4G22720, AT2G21500, AT2G01920, AT2G01008, AT5G23390, HSP70, PP2A-2, ALDH10A9, CIPK16, AT5G17570, IAA7, AT1G27050, AT1G49975,
AT5G42120, AT3G63052, RBL3, AT3G44428, YUC7, XRN4, BXL3, ARO3, AT1G10440, AT1G52620, RIC1, RLP16, AT4G29480, UPL5, AT3G62360, AT3G61010, AT5G63680, SKIP2, AT3G41768, AT5G03590, AT3G51980, XRN3, AT1G11120, AT3G55780, AT3G58980,
AT1G72530, CNX1, AT1G74250, RBR1, bHLH115, ELO3, AT5G13760, AT4G36980, NPU, AT2G28660, AT1G69510, PEX3-1, PRP39, AT4G37660, Tic22-III, HB22, AT5G45580, AT2G41160, COPT3, PAB4, ASA2, AT3G60480, ASPGA1, AT3G24150, PP2-B11,
AT1G47310, WRKY55, AT5G14230, AT1G64185, PYRD, MED6, AT3G29075, AT1G70650, FTSH12, AT5G58030, PTB1, TES, NCRK, MGD2, AT5G65120, AT5G66840, EMB2423, AT4G36750, AT4G34480, AT3G15055, Lhca6, AAE17, AT2G07687, AT3G44140, AT2G26120,
AT1G05840, VAMP714, NF-YB12, AT1G75710, MYB11, AtSPO22, WES1, AT2G41120, AT4G37130, RRG, AT2G03280, AT5G25590, AT5G06060, AT4G08867, AT1G04770, AT1G20890, SMT2, AT5G63010, AT3G09580, AGL75, AT5G59650, AT1G22850, AT1G06720, AT1G12050, NS1,
AT4G28162, AT2G20930, TOPP7, AT5G26990, AT5G39560, HUB2, AT3G62988, CYP98A3, AT1G33055, AT5G62060, AT3G16010, AT5G15510, TIC21, AT5G13200, UBC10, NHX8, AT5G19025, FAD5, AT5G47090, MIRO2, AT5G09380, AT5G64670, AT4G02370, AT1G20225, MEE29,
HDA7, AT3G05940, CPA, AT3G46270, AT2G34210, AT1G28690, NAP57, AT4G15260, AT3G50270, MGT9, CAND1, AT3G10580, AT5G05110, AT5G26150, AT1G23150, ZYP1a, QWRF9, AT5G55220, AT1G15540, AT5G39980, AT3G17130, AUR2, HHP5, AT1G77940, TPP,
DMR6, LHB1B1, ALN, LHCA1, AT5G19230, AT5G55508, AT5G40720, AT5G23130, PDC2, cICDH, AT1G23710, AT4G18670, AT2G30120, GAE5, CYP77A5P, CYSB, LBD40, AT4G35850, AT4G24880, AT5G60840, AT4G28005, AT2G42080, AT5G60460, CEN2, AT2G45320,
AT4G16695, ORP2B, AT1G13520, AT1G06960, TMN7, XRCC2, SRS, AT5G37340, AT1G62050, SECA2, AT3G50340, MEF8S, SCRL22, AT1G54020, YSL6, IRX14, HTA13, ERD7, NADP-ME3, TPR16, AT5G07135, ABO5, AT3G13310, AT5G60820, RHM1,
AT4G12230, MMZ1, AT1G59910, AT1G22270, AT3G20430, CDC6, AT2G04540, MES16, ACS10, AT4G15955, PDE247, AT3G56900, AT4G30900, AT4G14920, AT5G01595, PRP1, AT5G58660, SEN1, AT2G41225, AT3G52480, AT1G72620, AT5G64450, IDD1, AT1G75980, HSF1,
CSDP1, AT1G01930, AT3G22440, AT4G40050, CKB1, AT2G46995, AT1G07500, WTF1, AT1G13630, DRB4, RABE1c, ACT11, AT2G36560, CS26, AT5G58990, NAC032, MTO2, WRKY15, CRCK2, AT1G44770, SPX3, BSK11, AT5G66053, AT3G43520, AT3G47341,
MNS3, AT1G15900, AT3G63400, NAC060, AT1G52220, GTE7, AT1G79060, RDUF1, AT2G21690, NRP1, AT4G33310, AT5G45560, APM1, AT2G43465, BT2, CALS1, PLDEPSILON, AT3G03270, AT5G37310, AT3G28700, AT2G28460, DEG2, GPAT3, AT4G01570, AT1G27150,
AT5G05990, MGT4, AT3G09280, AT5G07150, LRX3, AT1G01910, AT3G44190, RAE1, AT1G60380, AT3G58130, XDH1, PAA2, AT1G26330, MRL1, AT3G42150, AT5G43245, AT5G16860, TPR12, AT5G64541, AT1G14020, LARP6a, AT5G13350, ftsh9, AT4G05240, AT5G54970,
AT1G73850, AT1G74060, AT3G13210, AT3G24000, AT5G49530, AT2G01970, AT5G22320, AT1G80150, AT5G59470, MAKR5, KOM, AT5G51980, FU, SRF1, GLK2, AT3G12350, AT3G18150, AT3G59980, AT3G03980, APL1, HAP2, AT2G41600, NCED4, AT2G43700, AT4G02725,
AT3G58140, AT1G48960, ARI1, ESM1, AT1G08760, LpxB, AT3G04410, AT4G32590, ALC, AT3G07140, AT1G15400, VIP3, UVH3, TOM1, AT1G30757, AT1G16040, SGT, AT1G54700, AT3G56880, RABA4B, Fes1C, AT4G17085, AT3G50650, AT1G01390, AT3G43850,
AT5G18540, AT3G28140, SQS1, AT1G11360, GALS1, AT1G26160, CLC-F, AT1G69325, AT5G03810, PP2-B15, EXO70D2, MPL1, AT4G12130, HDG4, AT2G33490, AT3G19990, AT3G54150, ChiC, SYP122, AT3G52870, AT5G61200, AT4G07408, PFA-DSP4, AT3G53680, AT2G40860,
AT1G61540, PAP15, AT3G48760, AT4G23860, AT3G15280, AT2G41231, ATB' ALPHA, AK-HSDH II, BAG2, RBL1, AT2G35460, MAA3, AT2G03667, AT1G76020, AT3G13275, AT2G42140, AT1G62305, AT1G01870, AT4G39860, OBE1, AT1G17860, AT1G01310, AT3G18680, NFD4, AT5G62865,
AT1G27135, AT5G51740, MSL3, AT5G01940, AT2G09970, YLMG2, AT5G35090, AUG6, AT3G01800, AT1G32760, ENA, AT3G60310, AT2G40640, AT2G19270, AT4G28070, AT1G79660, SPL2, HHP3, AT2G27130, RH36, SULA, EIF3G2, AT1G19290, AT2G43990, AT3G59052,
MAPR3, DABB1, FMN/FHY, ARC6, PRMT7, ALG10, AT5G11780, AT5G60160, AVA-P2, TOZ, BZIP28, AT1G04945, AT2G20784, AT1G74929, AT5G52380, AT5G53340, AT4G09850, HAM1, TUF, ENODL1, MEE48, SDG4, AT3G44840, COBL2, HBP5,
PQL3, AT5G58950, AT5G63380, AT3G54000, AT3G59830, MGT5, AT1G77780, RPL10B, ATL9, AT3G31068, AT5G04020, AT3G27230, VPS2.3, TRM82, AT5G20170, AT1G09200, AT2G27730, AT3G60750, TIM44-1, AT5G55131, AT4G01883, AT4G33930, AT3G09250, NF-YC1, CYCD1;1,
AT1G49245, AT3G45740, AT1G04810, U3D, AT2G32000, TAAC, SDH1-2, AT3G09060, AT3G61370, NIMIN-2, AT2G42690, AT3G50651, AT1G13780, AT4G34280, AT2G22340, AT1G12130, AT2G24310, AT5G39785, EMB269, UPL6, AT3G02930, AT3G44830, AT5G18730, AT4G09810, AT5G48240,
AT5G40250, AT3G22810, AT3G14260, MBF1C, AT5G16680, KTF1, AT1G30300, AT1G13550, AT1G53950, NEF1, AT4G02320, PDX2, AT4G21660, EMB2369, AT1G23149, emb1027, AT5G08230, AT4G10130, AT3G47200, ACDO1, EXL7, AT3G12100, AT3G52570, CFIM-25, AT4G22620,
AT1G59850, STV1, XRCC4, AT3G63050, AT3G04140, MAMI, AT4G16220, AAP8, DBE1, BLOS1, GER2, AT4G39615, AT3G56030, AT3G56460, AT3G62580, CRK24, AT1G78560, PAB2, AT4G34880, WRKY58, XBAT33, BAM1, AT2G33735, AT2G03660, AT2G16660,
LPP2, UBP7, SERAT1;1, BEH4, AT1G51040, AUG5, AT2G03230, SNOR30, AT2G17670, PIPK10, AT5G47480, PGK, MED22B, KAI2, AT4G19140, ATMDAR2, AT2G46900, AT4G29700, AT3G07790, AT1G72080, NAD-ME1, AT1G62730, AT5G55580, AT1G22730, AT5G05300,
HB-7, AT5G15175, AT1G23465, AT5G25940, AT5G39220, AT1G27100, AT5G64540, PTAC2, AT1G31150, TMT1, AT3G08960, AT5G65685, GNA1, ARR6, AT5G10900, AT1G15590, AT5G19950, PRA1.G1, PDE338, FUT12, AT2G25310, AT2G16980, XTH21, UMAMIT44, ZTL,
AT5G06990, SEOR1, PP2-A1, AT3G14190, AT5G67200, AT4G34272, AT1G67060, LOX1, AT5G07800, AT3G56470, AT5G03480, AT1G34020, AT3G49744, AT5G60990, AT1G18530, ESB1, RHB1A, AT4G10490, ATRER1C1, UMAMIT45, AT1G51570, AT5G64380, AT3G26820, c-NAD-MDH2, AT1G49140,
AT1G30755, AT5G60964, RABA5d, AT3G01450, AT5G26749, LSM8, IP5PI, RSW3, AT3G49160, AT1G47640, AT1G20290, AT1G69710, SK14, TEL1, SDF2, PNM1, ADR1-L2, NRPA1, AT3G17365, ERF38, AT5G18525, AT5G19290, AT5G46870, ATLIG4, BAT1,
VAP27-1, CP1, AT5G43403, AT3G03130, AT2G31610, AXS1, CIPK7, WRKY51, AT3G61790, AT3G26720, AT1G53460, AT4G05460, AT1G29530, AT5G24680, AT1G72130, AT4G33370, ATSTE14B, AT1G72460, AT5G13590, AKN2, AT1G76610, CYP71A25, NRAMP4, PPT1, AT2G21760,
RecQl3, AT2G33840, CRT1, AT1G03150, NRAMP2, SAP, MEF18, AT5G04520, ENT1, GATA9, AT2G33010, TSK, BUB3.1, ABCB21, AT3G54085, AT5G23330, TUB9, AT2G45780, CRF8, RPL3P, PIPK11, AT3G05700, AT4G27652, ECI1, PPT2,
AT3G61260, AT1G77420, AT1G70360, AT5G11970, ABCC10, OBP1, AT5G22340, AT2G20590, EMB2654, AT3G18430, AT2G18330, AT5G65570, NP2, AT-IE, MAB1, AT1G33250, AT4G35510, AT2G01755, AT4G22830, FES1, AT3G58530, AT4G24231, AT5G02220, AT4G03175, PAO1,
PKp3, AT5G52540, AT4G17930, AT4G18660, AT5G66607, AT3G18230, ATB' BETA, PDE320, IDH-III, AT1G12390, dNK, LOH1, AT1G05380, MINE1, PUB19, AT4G32960, AT5G15690, AT4G23330, AT2G42990, MIR859, CK1, PnsL2, GTE6, SYN1, PUP14,
MAP1C, AT5G15340, AT2G38820, FAO3, AT1G70590, ATRAD17, CXIP4, AT1G70000, DAD1, AT5G03285, ACX2, AT2G22600, AT1G03140, BIN4, AT1G11380, AT3G58110, AT3G54366, AT3G47940, AT2G24650, AT2G01810, SMZ, MHX, PSAH-1, AT1G24600, AT5G64320,
PRS3, FdC1, AT5G06580, PEX1, AT2G13422, AT3G47020, ABCG2, AT5G64780, AT1G55546, AT5G44230, CNGC7, AT3G06610, AT2G17442, AT1G69020, AT3G22230, TOP3A, AT5G59240, AT5G40860, AT1G76290, AT2G36240, ELF4-L4, AT1G47570, LCBK2, BTR1L, CYP707A3,
HMGB1, AT4G36648, AT2G13690, AT2G18410, SECE1, AT4G38932, LFY, AT5G03010, TRM11, LCAT3, AT3G04980, AP4.3A, AT4G36808, AT1G75400, AT1G19000, SLO1, AT3G08810, AT5G11650, AT3G22980, SNL1, RS31a, AT5G61050, NAC048, AT2G22660, AT5G54165,
AT4G08800, AT1G01350, SRS2, AT3G03000, AT3G23750, AT2G24060, AT1G73110, TIM9, AT2G38710, NDC1, AT1G50040, GSTF8, AT5G63370, AT4G09840, AT5G46380, AT2G43140, AT3G09750, AT1G14310, AT3G26935, RPS2, AT1G48560, UMAMIT46, KING1, AT3G48425, bHLH121,
BPM3, AT2G47480, AT2G18270, AT5G57035, AT4G01040, AT3G43583, XID, PPD1, PRA7, AKR2, AT5G27470, AT3G17020, TRM10, AT2G44640, AT1G71740, AT1G64500, SPPA, LPA66, PMSR1, AT3G15450, AT1G55140, GRP16, AT5G04047, AT4G39795, PERK15,
AT2G24620, ALF4, CAK4

Family: Trihelix
Product: sequence-specific DNA binding transcription factor
GEO sample: GSM1925673
